biotin carboxylase activity
Danio rerio, Gene Ontology annotations

Catalysis of the reaction: ATP + biotin-carboxyl-carrier protein + CO2 = ADP + phosphate + carboxybiotin-carboxyl-carrier protein.

Identifier: GO:0004075
Parent terms: is a ligase activity, forming carbon-nitrogen bonds
Aspect: molecular function
Evidence codes: IEA electronic annotation

Genes annotated directly: enables, IEA (5):
- mccc1 (methylcrotonyl-CoA carboxylase subunit)
- pcxa (pyruvate carboxylase a)
- acaca (acetyl-CoA carboxylase alpha)
- acacb (acetyl-CoA carboxylase beta)
- pcxb (pyruvate carboxylase b)
